Organism: Saccharomyces cerevisiae S288C
Source: Gene Ontology annotations
Aspect: cellular component
Further genes annotated only to more specific terms: 1108
Evidence codes: IEA electronic annotation

Genes annotated directly: located in, IEA (17):
DBP6, DBP7, ECM10, HAS1, HCA4, HSP104, HSP78, MDH2, MDH3, MSS116, SPB4, SSC1, SSQ1, TIM10, TIM12, TIM8, TIM9

GO term: intracellular organelle lumen
An organelle lumen that is part of an intracellular organelle.
Identifier: GO:0070013
Parent terms: is a organelle lumen; part of intracellular organelle
Child terms with annotated genes: mitochondrial matrix (253); vacuolar lumen (22); endoplasmic reticulum lumen (18); Golgi lumen (4); microbody lumen (22); organelle envelope lumen (98); nuclear lumen (732)
